Organism: Homo sapiens
Source: Gene Ontology annotations
Aspect: molecular function
Evidence codes: IBA biological aspect of ancestor; IDA direct assay; IEA electronic annotation; IPI physical interaction; ISS sequence or structural similarity

Genes annotated directly (32):
- CDK1: enables, IPI with CCNA2 PMID:1312467; IPI with CCNB1 PMID:24746669; IDA PMID:7739547
- CDK12: enables, IPI with CCNK PMID:22012619; IEA
- CDK13: enables, IPI with CCNK PMID:22012619; IEA
- CDK14: enables, IPI with CCNY PMID:19524571; IPI with CCNY PMID:20059949; IBA
- CDK15: enables, IBA
- CDK2: enables, IPI with CCNA2 PMID:1312467; IPI with CCNA2 PMID:15024385; IDA PMID:1653904; IDA PMID:23781148; 1 more
- CDK4: enables, IPI with CCND1 PMID:19124461; IEA
- CDK5RAP3 (CDK5 regulatory subunit associated protein 3): enables, IPI with CCNB1 PMID:15790566
- CDK6: enables, IPI with CCND1 PMID:8114739; IPI with CCND2 PMID:8114739; IPI with CCND3 PMID:8114739; IEA
- CDKN1A: enables, IEA; ISS (occurs in cardiac ventricle) PMID:24380855
- CDKN1B: enables, IPI with CCNA2 PMID:15024385; IEA; ISS (occurs in cardiac ventricle) PMID:24380855
- CRABP2 (cellular retinoic acid binding protein 2): enables, IDA PMID:12482873
- CUL3 (cullin 3): enables, IEA
- FBXO31 (F-box protein 31): enables, IPI with CCND1 PMID:19412162
- FBXW7 (F-box and WD repeat domain containing 7): enables, IDA (occurs in cerebral cortex) PMID:12628165; IPI with CCNE1 PMID:17434132
- GAK: enables, ISS
- GPS2 (G protein pathway suppressor 2): enables, IPI with CCNA1 PMID:15159402
- HDAC3 (histone deacetylase 3): enables, IPI with CCND1 PMID:18417529
- INCA1: enables, IPI with CCNA1 PMID:15159402; IDA PMID:21540187; IBA; IEA
- INSM1 (INSM transcriptional repressor 1): enables, IPI with CCND1 PMID:16569215; IPI with CCND1 PMID:18417529; IPI with CCND1 PMID:19124461
- KLHDC9 (kelch domain containing 9): enables, IPI with CCNA1 PMID:15159402; IBA
- MDFIC (MyoD family inhibitor domain containing): enables, IPI with CCNT1 PMID:12944466
- NDC80 (NDC80 kinetochore complex component): enables, IEA
- POLN (DNA polymerase nu): enables, IPI with PCNA PMID:19995904
- PROCA1: enables, IPI with CCNA1 PMID:15159402
- PTCH1 (patched 1): enables, IPI with UniProtKB:P13350 PMID:11331587; IPI with CCNB1 PMID:11331587; IEA
- RACK1 (receptor for activated C kinase 1): enables, IPI with CCNA1 PMID:15159402
- RBM4 (RNA binding motif protein 4): enables, IPI with CCNA1 PMID:15159402
- TNFAIP1 (TNF alpha induced protein 1): enables, IEA
- UBE3D (ubiquitin protein ligase E3D): enables, IPI with CCNB1 PMID:15749827; IBA
- USP2 (ubiquitin specific peptidase 2): enables, IPI with CCND1 PMID:19917254
- XRCC6 (X-ray repair cross complementing 6): enables, IPI with CCNA1 PMID:15159402

GO term: cyclin binding
Binding to cyclins, proteins whose levels in a cell varies markedly during the cell cycle, rising steadily until mitosis, then falling abruptly to zero. As cyclins reach a threshold level, they are thought to drive cells into G2 phase and thus to mitosis.
Identifier: GO:0030332
Parent terms: is a protein binding
